# coumarin

Organism: Homo sapiens
Source: Harmonizome dataset CTD Gene-Chemical Interactions
Set type: chemical
Association: gene-chemical associations by manual literature curation
Measurement: association by literature curation

Genes (24):
GSTM5 ACHE HSD17B1 GSTA1 CYP2A13 F9 VKORC1 GSTA4 GSTA2 NFE2L2 CAT BAX CYP2A6 GSTA3 CYP2C9 CYP2A CA2 NQO1 BCL2 GSTT1 GSTP1 HBA1 PARP1 CA1

Link: http://ctdbase.org/detail.go?type=chem&acc=C030123
